Organism: Homo sapiens
Source: Enrichr library Rare Diseases AutoRIF ARCHS4 Predictions
Set type: genes associated with a disease
Resource: https://amp.pharm.mssm.edu/geneshot/

Genes (200):
ACOX2, ACSM5, INHBC, HGFAC, C5, CTNND1, UGT2B7, KIF1C, GNMT, C1S, MTARC2, TF, CYP4F2, TDO2, AGT, HGD, PLGLB2, G6PC1, SERPINF2, BCL2L2, CPB2, MYO1B, C3, AMBP, CERS2,
SLC39A14, APOC3, PON1, CFHR2, CFHR3, ADH6, GYS2, GLYCTK, TJP2, ENTPD5, SOWAHB, MST1, SLC2A2, SLC25A47, AKR1C4, F13B, PRODH2, AADAC, RP5-966M1.6, C9, F12, POR, GLYAT, PCYT2, ACOT12,
ITIH3, ACTN4, CYP2C9, FTCD, EPHX1, CYP2D6, APOC1, MBL2, FGG, CEP170B, ABCB11, OGDHL, C2orf72, FCN2, ITIH4, GPT, BAAT, MAT1A, GBP7, ARHGAP35, UROC1, EPS8L2, UGT2B10, CNOT12, CYP4A22,
RRBP1, CYP4A11, ALDH4A1, MTND4P20, FGA, ALB, F7, APOH, GJB1, A1CF, APOF, CFH, SERPINA4, APOC4-APOC2, C4B, CFHR4, SERPINC1, BHMT, HPR, SAA4, RGN, SLC22A7, HPN, HPD, C6,
C4A, ADH4, SLCO1B1, CTNNA1, CFHR5, PC, HRG, TMT1A, NAT2, F2, F9, FGL1, DAG1, BOK, GLUD1, SLC38A3, C8B, CYP2C18, SLC28A1, CYP2E1, PLG, TMPRSS6, TMEM63B, NFE2L1, CYP8B1,
ITIH1, LDHD, ADH1A, LRP5, UGT1A4, SEC16B, C4BPA, PTPRK, TAT, PCK1, OTC, CYP2J2, SLC39A7, GNA11, CFB, SELENOP, APCS, ASGR2, ATRN, UGT2B4, BHMT2, PCK2, ATP1A1, HPX, ORM1,
PGLYRP2, SPTBN1, VTN, ADIPOR2, SLC27A2, ORM2, SLC25A18, C1orf115, F11, ARG1, CDC42BPB, HSD17B6, MGAT4B, KNG1, SLC22A1, CYP2C8, AGXT, ADH1C, RP4-608O15.3, PROC, AOX1, ALDH1L1, MAOB, ANGPTL3, ABCG8,
UGT1A3, SEC14L2, SERPINA1, AFM, HNF4A, APP, AGXT2, GATM, HAO1, CYP2A6, HAO2, MLEC, SLC17A4, PAH, C8A, NR1I2, DAB2IP, NDST1, NR1H4, HDLBP, FGB, C3P1, ADH1B, APOA5, DPYS

Set: Congenital unilateral pulmonary hypoplasia
